MP_SMALL_OVARY
Mus musculus, MSigDB 2026.2.Mm, Mammalian Phenotype Ontology

reduced size of the female reproductive gland containing the germ cells

Exact source: MP:0001127

Members (171):
1700028K03Rik, Acox1, Ahr, Ankrd31, Apc, Aqp4, Asah1, Aspm, Atm, Atr, Bmi1, Bnc1, Brca2, Cbfa2t2, Cbx2, Cdk2, Cdk4, Cep250, Cftr, Cga, Clpp, Cnot7, Cpeb3, Csf2, Cyp27b1,
Dazap1, Dazl, Dmc1, Dnd1, Drd2, E330023G01Rik, Edn2, Elavl2, Ewsr1, Exo1, Ezhip, Faap100, Faap20, Fanca, Fancc, Fancd2, Fancf, Fancg, Fancl, Fhl2, Figla, Fmr1, Foxc1, Foxl2, Foxn1,
Foxr1, Fshb, Fshr, Fzd1, Gadd45g, Galp, Gata4, Gdf9, Ggt1, Gja1, Gmnc, Gnpat, Gnrh1, Gnrhr, Helq, Hfm1, Hmga2, Inhba, Irs2, Kash5, Kif18a, Kiss1r, Kit, Kitl, Kl,
Lfng, Lhb, Lhcgr, Lhx8, Lin28a, Lipc, Mad2l2, Mark2, Mcm8, Mcmdc2, Mcph1, Meiob, Meioc, Midn, Mlh1, Morc2a, Morc2b, Msh4, Msh5, Mst1r, Nanos3, Nhlh2, Nobox, Nos1, Nos3,
Notum, Npc1, Npr2, Nr2c2, Nr5a1, Nsmf, Ntmt1, Otx1, Pappa, Postn, Prdm9, Prokr2, Prop1, Ptgs2, Pth2, Ptpn6, Rab39b, Rad21l, Rad50, Ranbp9, Rec8, Rfwd3, Rnf135, Safb, Scml2,
Sgpl1, Sh2b1, Sirt1, Six6, Sod1, Sohlh1, Sohlh2, Sox17, Sox3, Spata22, Spdya, Spidr, Spo11, Stk35, Sun1, Swsap1, Syce1, Syce2, Syce3, Sycp1, Tac2, Taf4b, Tbpl2, Terb2, Tet1,
Tex12, Thumpd1, Tial1, Tmco1, Trip13, Ubb, Ube2j2, Ube3a, Uchl1, Vgf, Wdr11, Wt1, Wwox, Ybx2, Ythdc2, Zcchc8, Zfp296, Zglp1, Zmynd11, Zp3, Zswim7
